TG(20:3(5Z,8Z,11Z)/18:4(6Z,9Z,12Z,15Z)/22:5(4Z,7Z,10Z,13Z,16Z))
Homo sapiens, Harmonizome dataset HMDB Metabolites of Enzymes

Link: http://www.hmdb.ca/metabolites/HMDB51311
Set type: metabolite
Association: protein-metabolite associations by manual literature curation
Measurement: association by literature curation

Genes (34):
APOA1 APOA4 APOA5 APOB APOC3 APOE CD36 CEL CES1 CETP CPT1A CPT1B CPT2 DGAT1 DGAT2 LIPA LIPC LIPE LIPF LIPG LPL MGLL MOGAT1 MOGAT2 MOGAT3
MTTP P4HB PLB1 PNLIP PNLIPRP1 PNLIPRP2 PNPLA3 PNPLA4 SLC27A1
